# Diaphyseal sclerosis

Organism: Homo sapiens
Source: Human Phenotype Ontology gene annotations

An elevation in bone density in one or more diaphyses. Sclerosis is normally detected on a radiograph as an area of increased opacity.

Genes with this phenotype in their diseases (7):
- CSF1R (colony stimulating factor 1 receptor): brain abnormalities, neurodegeneration, and dysosteosclerosis (OMIM:618476, 4/4)
- TNFSF11 (TNF superfamily member 11): autosomal recessive osteopetrosis 2 (OMIM:259710)
- SOST (sclerostin): craniodiaphyseal dysplasia, autosomal dominant (OMIM:122860)
- TGFB1 (transforming growth factor beta 1): Camurati-Engelmann disease (OMIM:131300)
- GNAS (GNAS complex locus): Pseudohypoparathyroidism type 1B (ORPHA:94089, occasional)
- STX16 (syntaxin 16): Pseudohypoparathyroidism type 1B (ORPHA:94089, occasional)
- CA2 (carbonic anhydrase 2): autosomal recessive osteopetrosis 3 (OMIM:259730)

Further genes annotated to more specific terms (2):
- ANO5 (anoctamin 5)
- MTAP (methylthioadenosine phosphorylase)

Identifier: HP:0003034
Synonyms: Craniodiaphyseal osteosclerosis; Diaphyseal osteosclerosis; Increased bone density in shaft of long bone
Parent terms: is a Abnormal diaphysis morphology; is a Increased density of long bones
Child terms with annotated genes: Diaphyseal cortical sclerosis (2)
